microRNA set: NONHSAG047455
Species: Homo sapiens
Database: miEAA, NPInter mature

microRNAs (14):
- hsa-miR-129-5p
- hsa-miR-134-5p
- hsa-miR-144-3p
- hsa-miR-216a-3p
- hsa-miR-3118
- hsa-miR-361-3p
- hsa-miR-3681-3p
- hsa-miR-382-5p
- hsa-miR-4458
- hsa-miR-4500
- hsa-miR-506-3p
- hsa-miR-6835-3p
- hsa-miR-877-3p
- hsa-miR-9-5p
